# positive regulation of neuroblast proliferation

Organism: Rattus norvegicus
Source: Gene Ontology annotations
Aspect: biological process
Evidence codes: IBA biological aspect of ancestor; IDA direct assay; IEA electronic annotation; IMP mutant phenotype; ISO sequence orthology; ISS sequence or structural similarity

Any process that activates or increases the rate of neuroblast proliferation.

Genes annotated directly (15):
- Bex1 (brain expressed X-linked 1): acts upstream of or within, IDA PMID:16498402
- Ctnnb1 (catenin beta 1): acts upstream of or within, ISO | involved in, ISS; ISO
- Cx3cl1 (C-X3-C motif chemokine ligand 1): involved in, IDA PMID:20018408
- Cx3cr1 (C-X3-C motif chemokine receptor 1): involved in, IMP PMID:20018408
- Dct (dopachrome tautomerase): acts upstream of or within, ISO | involved in, IBA
- Disc1 (DISC1 scaffold protein): involved in, IEA; ISO
- Fzd3 (frizzled class receptor 3): involved in, IEA; ISO
- Kdm1a (lysine demethylase 1A): involved in, ISO
- Mapk8 (mitogen-activated protein kinase 8): involved in, IMP PMID:24388750
- Notch1 (notch receptor 1): involved in, IMP PMID:19109527
- Shh (sonic hedgehog signaling molecule): acts upstream of or within, ISO | involved in, IMP PMID:12469128
- Smarcd3 (SWI/SNF related BAF chromatin remodeling complex subunit D3): involved in, IEA; ISO
- Vegfc (vascular endothelial growth factor C): acts upstream of or within, IDA PMID:16462734
- Wdr62 (WD repeat domain 62): involved in, IMP PMID:24388750
- Zfp335 (zinc finger protein 335): involved in, ISS; ISO

Genes annotated directly: acts upstream of or within, ISO (12):
Hif1a, Otp, Pax6, Sox2, Smo, Foxg1, Dmrta2, Vegfa, Sox10, Gli3, Drd2, Aspm

Identifier: GO:0002052
Synonyms: up regulation of neuroblast proliferation; up-regulation of neuroblast proliferation; upregulation of neuroblast proliferation
Parent terms: is a positive regulation of neurogenesis; is a regulation of neuroblast proliferation; is a positive regulation of neural precursor cell proliferation
Regulates: positively regulates neuroblast proliferation
